# Cowpox virus CPXV121 protein (gene: CPXV121 CDS)

Organism: Homo sapiens
Source: Enrichr library Virus-Host PPI P-HIPSTer 2020
Set type: human proteins that interact, or are predicted to interact, with a virus or viral protein
Resource: http://phipster.org/

Genes (21):
YWHAB, PAICS, GRB2, YWHAH, RAB27B, RAB23, YWHAG, SFN, RAB27A, HSD11B1L, ATM, YWHAE, SRC, PSMD4, GALNT5, SLC26A3, YWHAQ, YWHAZ, STAT3, BRCA1, RALA
